Set: MP_ABNORMAL_VENTRAL_BODY_WALL_MORPHOLOGY
Species: Mus musculus
Database: MSigDB 2026.2.Mm, Mammalian Phenotype Ontology
Description: any structural anomaly of the anterior portion of a human body or the lower surface of an animal body comprised of ectoderm and mesoderm layers that encloses the body cavity
Exact source: MP:0003384

Members (21):
- Hoxb4 (homeobox B4)
- Porcn (porcupine O-acyltransferase)
- Mab21l2 (mab-21-like 2)
- Smad1 (SMAD family member 1)
- Furin (furin, paired basic amino acid cleaving enzyme)
- Hic1 (hypermethylated in cancer 1)
- Yap1 (yes-associated protein 1)
- Tfap2a (transcription factor AP-2, alpha)
- Vangl2 (VANGL planar cell polarity 2)
- Aldh1a2 (aldehyde dehydrogenase family 1, subfamily A2)
- Calr (calreticulin)
- Myh10 (myosin, heavy polypeptide 10, non-muscle)
- Smad5 (SMAD family member 5)
- Flrt3 (fibronectin leucine rich transmembrane protein 3)
- Fendrr (Foxf1 adjacent non-coding developmental regulatory RNA)
- Nr6a1 (nuclear receptor subfamily 6, group A, member 1)
- Pitx2 (paired-like homeodomain transcription factor 2)
- Srd5a3 (steroid 5 alpha-reductase 3)
- Bmp4 (bone morphogenetic protein 4)
- Gpc3 (glypican 3)
- Trp63 (transformation related protein 63)
